# Highly expressed in Plasma

Organism: Mus musculus
Source: miEAA, Cellular miRNAome Highly expressed mature

microRNAs (5):
mmu-miR-92a-3p, mmu-miR-451a, mmu-miR-423-5p, mmu-miR-486a-5p, mmu-miR-191-5p
